Organism: Homo sapiens
Source: GenCC gene-disease validity submissions

Genes (1):
- LIG3 (DNA ligase 3): strong (autosomal recessive, Labcorp Genetics (formerly Invitae)) PMID:32107856 PMID:33855352; strong (autosomal recessive, PanelApp Australia) PMID:33855352

Disease: mitochondrial DNA depletion syndrome 20 (mngie type)
Identifier: MONDO:0030696
